Organism: Homo sapiens
Source: miEAA, MirGeneDB node family precursor

microRNAs (1):
- hsa-mir-370

microRNA set: Boreoeutheria
